lactate biosynthetic process from pyruvate (GO:0019244)
Mus musculus, miEAA, GO Annotations indirect mature

microRNAs (31):
mmu-miR-1187, mmu-miR-1198-5p, mmu-miR-184-3p, mmu-miR-1943-5p, mmu-miR-19b-3p, mmu-miR-1b-5p, mmu-miR-24-3p, mmu-miR-297b-3p, mmu-miR-301b-3p, mmu-miR-34b-3p, mmu-miR-449a-3p, mmu-miR-466a-3p, mmu-miR-466a-5p, mmu-miR-466b-3p, mmu-miR-466c-3p, mmu-miR-466d-3p, mmu-miR-466d-5p, mmu-miR-466e-3p, mmu-miR-466e-5p, mmu-miR-466i-5p, mmu-miR-466k, mmu-miR-466l-5p, mmu-miR-466m-3p, mmu-miR-466n-5p, mmu-miR-466o-3p,
mmu-miR-466p-3p, mmu-miR-466p-5p, mmu-miR-467g, mmu-miR-511-3p, mmu-miR-5125, mmu-miR-883a-5p
